Organism: Homo sapiens
Source: Harmonizome dataset Pathway Commons Protein-Protein Interactions
Set type: interacting protein
Association: protein-protein associations from low-throughput or high-throughput protein-protein interaction data
Measurement: association by data aggregation

Genes (1163):
AAK1, AAMP, ABCD3, ACACA, ACAT1, ACOX1, ACTA1, ACTA2, ACTB, ACTBL2, ACTG2, ACTN1, ACTN4, ADARB1, AGGF1, AGL, AGO1, AGO2, AGO3, AHCY, AHNAK, AHSA1, AIFM1, AIMP1, AIMP2,
ALB, ALDH1B1, ALDH3A2, ALDOA, ALYREF, AMBRA1, AMPD1, ANAPC1, ANGPT2, ANK2, ANKAR, ANKFY1, ANP32A, ANXA1, ANXA2, AP2A1, AP2B1, AP2M1, AP3D1, APLP1, APOBEC3B, ARFGEF2, ARG1, ARHGAP21, ARHGEF11,
ARHGEF6, ARMC8, ARPC5L, ARR3, ARRB1, ARRB2, ASAH1, ASH2L, ASPH, ATE1, ATG10, ATG12, ATG16L1, ATG3, ATG4A, ATG4B, ATG5, ATG7, ATP1A1, ATP2A2, ATP5F1A, ATP5F1B, ATP6V1G2, ATR, AURKA,
AURKB, AZGP1, AZI2, B2M, BAG4, BCAP31, BCL2L2-PABPN1, BCLAF1, BEND5, BMP2K, BOLA2, BPNT1, BUB3, C18orf32, C1QBP, CAB39, CAD, CALB1, CALCOCO2, CALD1, CALM1, CALR, CALU, CAMK1D, CAMK2D,
CAMK2G, CAMKK2, CANX, CAPN1, CAPRIN1, CAPZA1, CAPZA2, CAPZB, CARM1, CAT, CAVIN1, CCT2, CCT3, CCT4, CCT5, CCT6A, CCT7, CCT8, CDC37, CDC5L, CDIPT, CDK13, CDK3, CDK7, CDSN,
CEP290, CFL1, CHLSN, CHM, CHMP2A, CHTOP, CHUK, CIZ1, CKAP4, CKB, CKM, CKMT1A, CLIC1, CLINT1, CLNS1A, CLTA, CLTB, CLTC, CLTCL1, CNGA3, CNTNAP2, COPA, COPB1, COPB2, COPE,
COPRS, COPS6, COPS8, CORO1C, COXFA4, CPA1, CPAP, CPLX1, CPNE1, CPSF6, CRISPLD2, CS, CSE1L, CSN2, CSNK1A1L, CSNK2A1, CSNK2A2, CSTA, CSTB, CTNNA1, CTNND1, CTPS1, CTSA, CTTN, CUL3,
CUL9, CYP2C8, DAB1, DAP3, DARS1, DAZAP1, DBN1, DCC, DCD, DDA1, DDAH1, DDB1, DDOST, DDR1, DDX1, DDX17, DDX19B, DDX20, DDX21, DDX24, DDX3X, DDX41, DDX5, DENND3, DGAT2L7P,
DGKE, DGKG, DGKZ, DHRS2, DHX15, DHX30, DHX36, DHX8, DHX9, DKC1, DLAT, DLD, DLST, DNAJA1, DNAJA2, DNAJC10, DNAJC13, DNAJC7, DNM1, DOCK1, DOCK7, DOK1, DOK7, DPF2, DPY30,
DPYSL2, DRC4, DSC1, DSG1, DSG4, DSP, DST, DTD1, DUT, DYNC1H1, DYNC1I2, DYNC1LI1, DYNC1LI2, DYNLL1, EBNA1BP2, ECH1, ECPAS, EED, EEF1A1, EEF1A2, EEF1B2, EEF1D, EEF1G, EEF2, EFTUD2,
EIF2AK2, EIF2AK4, EIF3A, EIF3B, EIF3C, EIF3D, EIF3E, EIF3G, EIF3H, EIF3I, EIF3L, EIF4A1, EIF4A3, EIF4B, EIF4G1, EIF5A, EIF5A2, ELAVL1, EMD, ENO1, ENO2, ENO3, EPPK1, EPRS1, ERC1,
ERC2, ERH, ERP44, EWSR1, EXOC1, EXOC4, EXOSC10, EXOSC2, EXOSC3, EZR, F8, FAF1, FAM120A, FAM91A1, FAR1, FASN, FAU, FBL, FBXO2, FBXO22, FBXW11, FER, FGFR1OP2, FH, FKBP4,
FLG, FLG2, FLII, FLNA, FLNB, FLNC, FMR1, FOS, FOXK1, FOXK2, FSCN1, FTO, FTSJ3, FUNDC1, FUS, FYCO1, G3BP1, G3BP2, GABARAP, GABARAPL2, GABRR1, GABRR2, GAK, GAN, GANAB,
GAPDH, GARS1, GART, GCN1, GDI1, GDI2, GEMIN2, GEMIN4, GEMIN5, GFAP, GGH, GLO1, GM2A, GMDS, GMPS, GNAI1, GNL3, GOLGB1, GPC4, GPC6, GPI, GPRC5A, GRB10, GRB2, GRWD1,
GSK3A, GSK3B, GSN, GSTM1, GSTP1, GTF2I, GTF3C3, GTPBP4, GUCY2F, GUK1, GYS1, H1-1, H1-10, H1-2, H2AC21, H2AC4, H2BC13, H2BC17, H2BC21, H3-3A, H4C6, HACD3, HADHA, HADHB, HAT1,
HBA2, HCFC1, HDAC2, HDAC5, HDAC6, HERC2, HIRIP3, HMGB1, HNRNPA0, HNRNPA1, HNRNPA2B1, HNRNPA3, HNRNPAB, HNRNPC, HNRNPCL1, HNRNPD, HNRNPDL, HNRNPF, HNRNPH1, HNRNPH2, HNRNPH3, HNRNPK, HNRNPL, HNRNPM, HNRNPR,
HNRNPU, HNRNPUL1, HNRNPUL2, HRNR, HSD17B10, HSD17B4, HSP90AA1, HSP90AA2P, HSP90AB1, HSP90AB2P, HSP90B1, HSPA1B, HSPA1L, HSPA4, HSPA4L, HSPA5, HSPA6, HSPA7, HSPA8, HSPA9, HSPB1, HSPD1, HSPE1, HSPH1, HTATSF1,
HUWE1, HYOU1, IARS1, IDS, IGF2BP1, IGF2BP2, IGF2BP3, IGHG1, IKBKE, ILF2, ILF3, IMPDH2, IPO5, IPO7, IQCB1, IQGAP1, IQGAP2, IQGAP3, IQSEC1, IRGQ, IRS4, ITGA11, ITPRIP, JUP, KARS1,
KCNAB1, KCNH2, KCTD12, KEAP1, KHDRBS1, KHSRP, KIF26A, KLHL12, KMT2B, KPNA2, KPNB1, KRT1, KRT10, KRT13, KRT14, KRT15, KRT16, KRT17, KRT18, KRT19, KRT2, KRT24, KRT27, KRT3, KRT31,
KRT33B, KRT35, KRT4, KRT5, KRT6A, KRT6B, KRT6C, KRT7, KRT71, KRT75, KRT76, KRT77, KRT78, KRT8, KRT80, KRT82, KRT85, KRT9, KTN1, KYAT3, LAMB2, LANCL1, LARP1, LARP4B, LARS1,
LBR, LDHAL6A, LEO1, LGALS3BP, LIMA1, LIN7A, LLGL1, LOX, LPCAT2, LRP1B, LRP4, LRP8, LRRC15, LRRC47, LRRK2, LTN1, LTV1, LUC7L2, LYAR, LYZ, MAG, MAGED4, MAGOH, MAP1A, MAP1LC3A,
MAP1LC3B, MAP1LC3B2, MAP1S, MAP3K11, MAP4, MAP7D1, MAPK1, MAPK14, MAPK8, MAPRE1, MARCHF5, MARK2, MARK3, MARK4, MARS1, MAT2A, MATR3, MCCC2, MCM3, MDH1, MDH2, MDN1, MELK, MEN1, MIF,
MINK1, MIOS, MLEC, MMP2, MOB1A, MOB4, MOV10, MPP2, MPRIP, MPST, MRE11, MRPL16, MRPL40, MRPS11, MRPS14, MRPS22, MSH6, MSR1, MTAP, MTHFD1, MTHFD1L, MTPN, MVP, MYBBP1A, MYCBP2,
MYH1, MYH10, MYH9, MYL12B, MYL6, MYO1B, MYO1C, NAA10, NAP1L1, NAP1L4, NAT10, NBR1, NCBP1, NCOA5, NEB, NEDD4, NEFM, NEK1, NEK9, NFKB1, NIPSNAP1, NIPSNAP2, NKTR, NME1, NOC3L,
NOLC1, NOM1, NONO, NOP10, NOP2, NOP56, NPM1, NQO2, NSMAF, NSUN2, NTN1, NUAK1, NUCLEOLIN, NUDT1, NUDT21, NUDT3, NUMA1, NUP188, NUP210, NUP214, NUP42, NUP62, NUP88, NUP93, NUP98,
NXF1, NXF2B, OAT, OFD1, OXCT1, P3H1, P4HB, PABIR2, PABPC1, PABPC3, PABPC4, PABPN1, PACS1, PAFAH1B1, PAICS, PAIP2, PAN2, PARK7, PCBD1, PCM1, PCMT1, PCNA, PCP4, PCP4L1, PDCD6,
PDCD6IP, PDHB, PDIA3, PDIA4, PDIA6, PDPK1, PDXK, PEA15, PEBP1, PEF1, PFAS, PFDN2, PFKFB3, PFN1, PFN2, PGAM1, PGD, PGK1, PHB1, PHB2, PHGDH, PIGK, PIM1, PINK1, PKM,
PKN1, PKN2, PKP1, PLEC, PLOD1, PLOD3, PLRG1, POFUT2, POLA1, POLA2, POLR1A, POLR1B, POLR1C, POLR1E, POLR1F, POLR1G, POLR2E, POLR3A, POLR3B, POLR3E, POLR3H, POTEKP, PPA1, PPIA, PPL,
PPM1A, PPM1B, PPP1CA, PPP1CC, PPP1R12A, PPP2R1A, PPP2R5D, PPP3CB, PPP3R1, PRDX1, PRDX2, PRDX3, PRDX4, PRDX6, PRIM1, PRIM2, PRKAA1, PRKAA2, PRKAB1, PRKAB2, PRKACA, PRKAG1, PRKAG2, PRKAR2A, PRKCA,
PRKCD, PRKCI, PRKCSH, PRKD2, PRKD3, PRKDC, PRMT1, PRMT5, PRPF19, PRPF38B, PRPF39, PRPF6, PRPF8, PRPH, PSIP1, PSMA1, PSMA2, PSMA3, PSMA4, PSMA5, PSMA6, PSMA7, PSMB1, PSMB2, PSMB3,
PSMB4, PSMB5, PSMB6, PSMB7, PSMC1, PSMC2, PSMC3, PSMC4, PSMC5, PSMC6, PSMD1, PSMD11, PSMD12, PSMD13, PSMD2, PSMD3, PSMD4, PSPC1, PTBP1, PTCH2, PTK2B, PTPN11, PUF60, PURA, PWP1,
PYGL, QARS, QDPR, QRICH2, RAB11FIP5, RAB14, RAB1A, RAB35, RAB3C, RAB3GAP1, RAB3GAP2, RACK1, RAE1, RAN, RANBP2, RANBP6, RANBP9, RANGAP1, RARS1, RASSF1, RASSF2, RASSF3, RASSF4, RASSF5, RASSF6,
RBBP4, RBBP5, RBBP6, RBBP7, RBM10, RBM12B, RBM14, RBM15, RBM15B, RBM22, RBM28, RBM3, RBM34, RBM39, RBM4B, RBM8A, RBMX, RBMXL2, RCBTB1, RCC2, RCN2, RELN, RFC1, RFC2, RFC4,
RGS3, RNH1, RNPS1, RO60, ROCK1, RPL10, RPL10A, RPL10L, RPL11, RPL12, RPL13, RPL13A, RPL14, RPL15, RPL17, RPL18, RPL18A, RPL19, RPL21, RPL22, RPL23, RPL23A, RPL24, RPL27, RPL27A,
RPL28, RPL3, RPL30, RPL31, RPL34, RPL35A, RPL36, RPL37A, RPL38, RPL4, RPL5, RPL6, RPL7, RPL7A, RPL8, RPLP0, RPLP1, RPLP2, RPN1, RPN2, RPS10, RPS11, RPS12, RPS13, RPS14,
RPS15A, RPS16, RPS17, RPS18, RPS19, RPS2, RPS20, RPS21, RPS23, RPS24, RPS25, RPS26, RPS27, RPS28, RPS29, RPS3, RPS3A, RPS4X, RPS5, RPS6, RPS6KA1, RPS6KA3, RPS6KA4, RPS6KA6, RPS7,
RPS8, RPS9, RPSA, RPTN, RRBP1, RRP1, RSL1D1, RTCB, RTRAF, RUVBL1, RUVBL2, S100A8, S100A9, SAFB, SAFB2, SAG, SAMHD1, SAP18, SART1, SAV1, SCHIP1, SCYL2, SDC3, SDHA, SEC16A,
SEC23A, SEC23B, SEC24B, SEC24C, SEC61A1, SEH1L, SERBP1, SERPINB3, SERPINH1, SET, SF3A1, SF3A2, SF3A3, SF3B1, SF3B2, SF3B3, SF3B4, SFPQ, SGPL1, SH3BGRL2, SHMT1, SIK2, SIK3, SIKE1, SIRT7,
SKP1, SLC16A1, SLC25A13, SLC25A3, SLC25A5, SLC25A6, SLC5A3, SLMAP, SMARCA4, SMARCB1, SMARCC1, SMARCC2, SMC1A, SMC4, SMN2, SMU1, SMURF1, SNCA, SNRNP200, SNRNP27, SNRNP70, SNRPA, SNRPB, SNRPC, SNRPD1,
SNRPD2, SNRPD3, SNRPE, SNRPF, SNRPG, SPATA24, SPIN1, SPIN3, SPINDOC, SPP1, SPR, SPTAN1, SPTBN1, SQOR, SQSTM1, SRP14, SRP9, SRPK1, SRPX, SRRM2, SRRT, SRSF1, SRSF10, SRSF11, SRSF2,
SRSF3, SRSF4, SRSF5, SRSF7, SRSF9, SSB, SSBP1, SSR4, STAU1, STBD1, STIP1, STK10, STK3, STK38, STK4, STRAP, STRBP, STRIP1, STRN, STRN3, STRN4, STXBP1, SUB1, SURF4, SVOPL,
SYK, SYN2, SYNCRIP, TAB1, TAF15, TANK, TAOK1, TARDBP, TARS1, TBC1D2B, TBK1, TBKBP1, TCOF1, TCP1, TECPR1, TECR, TFG, TGM1, TGM3, THBS1, THOC6, THRAP3, TIA1, TIAL1, TIMM50,
TJP1, TJP2, TMA16, TMC1, TMED10, TMED2, TMED9, TMEM160, TMOD3, TMPO, TNIK, TNK1, TNK2, TNPO1, TNRC6B, TOP1, TP53, TP53BP1, TPI1, TPM4, TPR, TRA2A, TRAP1, TRIM21, TRIM28,
TRIM41, TRIM45, TRPV4, TSLIG3A, TSR2, TTBK2, TTN, TUBA1A, TUBA1B, TUBA1C, TUBA3C, TUBA4A, TUBA4B, TUBA8, TUBB, TUBB1, TUBB2A, TUBB3, TUBB4A, TUBB4B, TUBB6, TUBB8, TUFM, TUT4, TWF2,
TXN, U2AF1, U2AF2, UBA5, UBA52, UBB, UBC, UBE2K, UBE2L3, UBE2R2, UBE2V1, UBE3B, UBR5, UCHL1, UFD1, ULK3, UNC80, UPF1, USP11, USP7, VAMP2, VAPA, VAPB, VARS1, VCP,
VIM, VLDLR, VPS35, VSIG8, WBP2, WDFY3, WDR24, WDR26, WDR48, WDR5, WDR59, WDR62, WDR75, WDR77, XPNPEP3, XPO1, XPO6, XPOT, XRCC5, XRCC6, XRN2, YAE1, YBEY, YBX1, YBX3,
YES1, YLPM1, YWHAB, YWHAE, YWHAG, YWHAH, YWHAQ, YWHAZ, ZCCHC8, ZNF207, ZNF326, ZNF638, ZRANB2

Gene list: MAP1B
microtubule-associated protein 1B. This gene encodes a protein that belongs to the microtubule-associated protein family. The proteins of this family are thought to be involved in microtubule assembly, which is an essential step in neurogenesis. The product of this gene is a precursor polypeptide that presumably undergoes proteolytic processing to generate the final MAP1B heavy chain and LC1 light chain. Gene knockout studies of the mouse microtubule-associated protein 1B gene suggested an important role in development and function of the nervous system. [provided by RefSeq, Jul 2008] (NCBI Entrez Gene Database, 4131)
Link: http://www.ncbi.nlm.nih.gov/gene/4131
